SLC17A9 (Homo sapiens): relations recorded in curated interaction databases

SLC17A9 interacts with DIABLO (IntAct/BioGRID) [PMID 32296183]; MTERF3 (IntAct/BioGRID) [PMID 32296183]; MYG1 (IntAct/BioGRID) [PMID 32296183]; RPA2 (BioGRID) [PMID 21988832]; SCAND1 (IntAct/BioGRID) [PMID 32296183]; SMG9 (IntAct/BioGRID) [PMID 32296183]; TARS2 (IntAct/BioGRID) [PMID 32296183].